Organism: Homo sapiens
Source: Enrichr library Metabolomics Workbench Metabolites 2022
Set type: enzymes and proteins linked to a metabolite
Resource: https://www.metabolomicsworkbench.org/

Genes (12):
IL4I1, GOT2, GOT1, GAD1, PAICS, ASPA, CAD, CSAD, ASS1, ASRGL1, GAD2, DARS2

Set: Aspartic Acid
